chemokine (C-C motif) ligand 2 binding
Macaca mulatta, Gene Ontology annotations

Binding to chemokine (C-C motif) ligand 2.

Identifier: GO:0035715
Synonyms: CCL2 binding
Parent terms: is a C-C chemokine binding
Aspect: molecular function
Evidence codes: IEA electronic annotation

Genes annotated directly (1):
- CCR2 (C-C motif chemokine receptor 2): enables, IEA
